MSaappppa
Caenorhabditis elegans, Alliance of Genome Resources curated wild-type expression

Embryonic cell of pedigree MSaappppa.

Identifier: WBbt:0006173
Parent terms: is a body wall muscle cell from MS lineage; is a embryonic cell; is a VML muscle

Genes expressed here (3):
- egl-18 (Putative transcription factor egl-18): (Nematoda Life Stage, in situ reporter) PMID:11532911
- elt-6 (Transcription factor elt-6): (Nematoda Life Stage, in situ reporter) PMID:11532911
- hlh-1 (Myoblast determination protein 1 homolog): (Nematoda Life Stage, immunohistochemistry) PMID:2175254
